Cockayne syndrome
Caenorhabditis elegans, Alliance of Genome Resources disease annotations

A syndrome that is characterized by an abnormally small head size (microcephaly), a failure to gain weight and grow at the expected rate (failure to thrive) leading to very short stature, and delayed development.

Identifier: DOID:2962
Synonyms: Cockayne's syndrome; Dwarfism-Retinal Atrophy-Deafness Syndrome; Neill-Dingwall syndrome; Progeria Like Syndrome; Progeria-Like Syndromes; progeroid nanism
Parent terms: is a autosomal recessive disease; is a syndrome; is a Nervous System Heredodegenerative Disorders; is a Multiple Abnormalities; is a Dwarfism
Child terms with annotated genes: XFE progeroid syndrome (2); Cockayne syndrome A (1); Cockayne syndrome B (2); cerebrooculofacioskeletal syndrome (5)
Evidence codes: IEA electronic annotation; IMP mutant phenotype

Associated genes (8):
- ama-1 (DNA-directed RNA polymerase II subunit RPB1): implicated via orthology, IEA based on RPO21 (Sce)
- csa-1 (WD_REPEATS_REGION domain-containing protein): implicated via orthology, IEA based on ERCC8 (Hsa), Ercc8 (Mmu) | implicated, IMP PMID:25453470
- csb-1 (DNA repair and recombination protein RAD54-like): implicated, IMP (ok2335) PMID:20463888; IMP (ok2335) PMID:33021672; IMP PMID:12095617 | implicated via orthology, IEA based on ERCC6 (Hsa), Ercc6 (Mmu), ercc6 (Dre)
- F53H4.6 (DNA repair and recombination protein RAD54-like): implicated via orthology, IEA based on ERCC6 (Hsa), Ercc6 (Mmu), ercc6 (Dre)
- xpb-1 (General transcription and DNA repair factor IIH helicase/translocase subunit XPB): implicated via orthology, IEA based on SSL2 (Sce), hay (Dme)
- xpd-1 (General transcription and DNA repair factor IIH helicase subunit XPD): implicated via orthology, IEA based on RAD3 (Sce), Xpd (Dme)
- xpf-1 (DNA repair endonuclease XPF): implicated, IMP PMID:33440146
- xpg-1 (XPG (Xeroderma Pigmentosum group G) DNA repair gene homolog): implicated via orthology, IEA based on RAD2 (Sce)

Further genes annotated to more specific terms (1):
ercc-1
